Organism: Homo sapiens
Source: Enrichr library GO Biological Process 2026
Set type: genes annotated to a Gene Ontology biological process
Resource: http://www.geneontology.org/

Genes (44):
ABCA1, ACP2, AKTIP, AP5B1, AP5M1, AP5S1, AP5Z1, ARSB, CLN3, CLN5, CLN6, CLVS1, CLVS2, CREG1, FHIP1B, GAA, GBA1, GNPTAB, GRN, HOOK1, HOOK2, HOOK3, HPS1, HPS4, LAMTOR1,
LRRK2, LYSET, LYST, MBTPS1, MFSD8, MYO7A, NAGPA, PI4KB, SNAPIN, SPG11, TFE3, TFEB, TMEM106B, TMEM63A, TPCN2, TPP1, VPS18, ZFYVE26, ZKSCAN3

Gene list: Lytic Vacuole Organization (GO:0080171)
